Organism: Bos taurus
Source: Gene Ontology annotations
Aspect: cellular component
Evidence codes: IEA electronic annotation

Genes annotated directly (3):
- ANLN (anillin, actin binding protein): located in, IEA
- PTPRC (protein tyrosine phosphatase receptor type C): located in, IEA
- ROCK1 (Rho associated coiled-coil containing protein kinase 1): located in, IEA

GO term: bleb
A cell extension caused by localized decoupling of the cytoskeleton from the plasma membrane and characterized by rapid formation, rounded shape, and scarcity of organelles within the protrusion. Blebs are formed during apoptosis and other cellular processes, including cell locomotion, cell division, and as a result of physical or chemical stresses.
Identifier: GO:0032059
Synonyms: plasma membrane bleb
Parent terms: is a plasma membrane bounded cell projection
